GLUD1
Homo sapiens, miEAA, miRTarBase mature

microRNAs (22):
- hsa-miR-126-5p
- hsa-miR-185-5p
- hsa-miR-193b-3p
- hsa-miR-3152-3p
- hsa-miR-3179
- hsa-miR-3606-3p
- hsa-miR-4424
- hsa-miR-4477a
- hsa-miR-4694-5p
- hsa-miR-4762-3p
- hsa-miR-4790-3p
- hsa-miR-513a-3p
- hsa-miR-513c-3p
- hsa-miR-580-3p
- hsa-miR-609
- hsa-miR-653-5p
- hsa-miR-6864-5p
- hsa-miR-7151-5p
- hsa-miR-7515
- hsa-miR-885-5p
- hsa-miR-93-3p
- hsa-miR-99a-5p
